# GO0060678 dichotomous subdivision of terminal units involved in ureteric bud branching

Organism: Homo sapiens
Source: miEAA, miRWalk GO mature

microRNAs (5):
hsa-let-7e-5p, hsa-miR-215-5p, hsa-miR-30a-5p, hsa-miR-335-5p, hsa-miR-26b-5p
